Organism: Mus musculus
Source: DoRothEA, low-confidence levels D and E
Confidence scale: A (highest, curated) to E (lowest, predicted from motifs or co-expression)

Confidence E, positive mode of regulation (1046):
1110004F10Rik, 1110059G10Rik, 3110009E18Rik, 4833439L19Rik, Aasdh, Abat, Abca6, Abca9, Abhd14b, Abraxas1, Acadm, Acadsb, Acbd5, Acot13, Actr10, Actr6, Acvr1, Acyp2, Add3, Adh5, Adi1, Adipor1, Aftph, Agbl5, Aggf1,
Ago1, Ago4, Aida, AK157302, Ak3, Akap11, Akt3, Aldh1a1, Aldh1a7, Aldh2, Aldh6a1, Alkbh2, Alms1, Amigo1, Amn1, Amz2, Anapc13, Anapc16, Ang, Ang2, Ang4, Ang5, Ang6, Ankib1, Ankmy2,
Ankrd40, Ankrd46, Ano6, Antxr2, Anxa4, Ap1s2, Ap2b1, Ap3s1, Ap3s2, Aph1b, Aph1c, Appbp2, Appl2, Arb2a, Arfip1, Arhgap18, Arhgdia, Arhgef6, Arid4a, Arl3, Arl5a, Arl6, Arl6ip1, Arl6ip5, Arl6ip6,
Armc10, Armcx1, Arpin, Asah1, Asb8, Ash2l, Asnsd1, Atad3a, Atf1, Atf2, Atg13, Atg4c, Atg5, Atl1, Atp10d, Atp2a2, Atp2c1, Atp6v1c1, Atp6v1d, Atp6v1g1, Atp9a, Atpaf1, Atraid, Atrn, Atxn10,
Atxn7l3b, Auh, AW549877, Azi2, Azin1, B3galt2, B4gat1, Bag4, Bbs10, Bbs12, Bbs9, Bbx, Bcl2, Bcl2l11, Bcl2l13, Bex4, Bex6, Bhlhb9, Bicral, Birc2, Bkgd, Bloc1s5, Bloc1s6, Bltp1, Bltp3b,
Bmi1, Bnip3l, Bop1, Borcs7, Bpnt1, Bptf, Brd3os, Brd7, Brox, Bsdc1, Btd, Btf3, Btf3l4, C130074G19Rik, C1d, C1qtnf7, C2cd5, Cab39, Cab39l, Cachd1, Calm2, Caml, Capn15, Capza2, Casd1,
Casp6, Cat, Cbx7, Ccdc127, Ccdc152, Ccdc25, Ccdc28a, Ccdc34, Ccdc90b, Ccdc91, Ccndbp1, Ccng1, Ccni, Ccny, Ccpg1, Ccsap, Ccser2, Cd164, Cd2ap, Cd302, Cdc14a, Cdc42se2, Cdc73, Cdk14, Cdk19,
Cdkn1b, Cds2, Celf2, Cep112, Cep120, Cep126, Cep170b, Cep19, Cep20, Cert1, Cfap36, Cfap68, Cfl2, Cggbp1, Chchd3, Chm, Chmp3, Chmp5, Churc1, Cilk1, Cirsr, Clcc1, Clcn3, Clcn4, Cln5,
Clns1a, Cluh, Cmbl, Cmpk1, Cnbp, Cnnm2, Cnnm3, Cnot7, Cntln, Commd10, Commd2, Commd6, Commd8, Cops2, Cops4, Cops8, Coq5, Cox11, Cox16, Cox7a2l, Cpne3, Cpq, Cpvl, Crbn, Crebrf,
Creg1, Cript, Crtap, Cryl1, Cryz, Cryzl1, Csde1, Csnk1g2, Ctcf, Ctdsp2, Ctdspl, Ctps1, Ctso, Ctsz, Cul4b, Cwc27, Cwf19l2, Cyb5d2, Cybb, Cybrd1, Cyp20a1, Cyp2u1, Cyria, Dcaf6, Dcbld2,
Dck, Dclre1a, Ddhd2, Ddx6, Dennd10, Denr, Deptor, Dera, Dhfr, Dhx37, Dhx40, Dipk1a, Dis3l, Dixdc1, Dmxl2, Dnaaf9, Dnajc13, Dnajc19, Dnajc21, Dnase2a, Dock1, Dock11, Dock7, Dot1l, Dpp8,
Dpy19l4, Dpy30, Dpyd, Dram2, Dstn, Dtd2, Dym, Dync2h1, Ebag9, Echdc1, Eci2, Eci3, Eda, Efcab14, Egln1, Ehbp1, Eid1, Eif2a, Eif2ak1, Eif2ak4, Eif2d, Eif2s3x, Eif2s3y, Eif3b, Eif3e,
Eif3f, Eif3h, Eif3l, Eif4a2, Eif4b, Eif4e3, Eif4ebp2, Emc4, Enox2, Epc2, Eps15, Erlin2, Ermp1, Esd, Etfrf1, Evi2a, Exd2, Exoc4, Exoc6, Exoc6b, Fam107b, Fam117b, Fam13b, Fam13c, Fam149b,
Fam168a, Fam171b, Fam204a, Fam20b, Fam8a1, Fbxl17, Fbxl3, Fbxl4, Fbxl5, Fbxo25, Fbxo33, Fbxo8, Fcho2, Fez2, Fig4, Fkbp9, Fmnl2, Foxn3, Foxo4, Fpr-rs3, Fpr-rs4, Fpr-rs6, Fpr-rs7, Frs2, Fto,
Fuca1, Fundc1, Fxr1, Fyco1, Gabarap, Gabarapl2, Gabpa, Galc, Galk2, Galnt11, Gba1, Gcc2, Gde1, Gdpd1, Get1, Ggps1, Ghr, Ginm1, Gipc2, Gkap1, Glb1l, Glo1, Glud1, Gmcl1, Gmppb,
Gna13, Gnas, Gnb1, Gnb5, Gng10, Gng12, Gnpat, Gns, Golga7, Golim4, Golm2, Golph3l, Gpd1l, Gpr137b, Gpr34, Gtf2a1, Gtf2h5, Hacd3, Hadh, Haus4, Hdhd2, Hebp1, Heca, Helq, Herpud2,
Hexb, Hibadh, Hint3, Hnmt, Hnrnpll, Hs2st1, Hscb, Hsd17b11, Hsdl1, Htatsf1, Hvcn1, Iars2, Ice2, Ids, Ifnar1, Ifrd2, Ift22, Ift46, Ift52, Ift74, Iftap, Igbp1, Ilf3, Immp2l, Impact,
Ing2, Ipo4, Ipo5, Ipp, Iqgap2, Irf2, Isca1, Isca2, Iscu, Itfg1, Itm2b, Itsn1, Jak1, Jazf1, Jhy, Kat2b, Kat6b, Katnal1, Kbtbd3, Kctd18, Kdsr, Khdrbs1, Kidins220, Kif13a, Kif3b,
Kif3c, Kifap3, Klhdc2, Klhl20, Klhl7, Klhl8, Krcc1, Krit1, Ktn1, Lactb2, Lamtor3, Lancl1, Laptm4a, Lca5, Lcorl, Leprot, Limch1, Lin52, Lipa, Lmbr1, Lmbrd1, Lnpk, Lrp11, Lrrc28, Lrrc8c,
Lrrcc1, Lta4h, Ltap1, Lyplal1, Lyrm1, Lyrm2, Lzic, Lztfl1, Maf, Magi2, Maml2, Man1a, Man2b2, Manba, Mansc1, Map2k5, Map3k3, Mapk9, Marchf8, Marf1, Mat2b, Mbd2, Mbd5, Mbtps1, Mccc1,
Mcur1, Mdfic, Meaf6, Med21, Megf9, Metap1, Methig1, Mettl9, Mff, Mfsd6, Micu1, Miga1, Mims2, Mis18bp1, Mllt3, Mmgt1, Mmut, Mob1a, Mob3b, Mocs2, Morn2, Mospd1, Mpeg1, Mphosph8, Mrpl30,
Mrpl45, Mrps14, Mrps33, Ms4a6b, Ms4a6c, Ms4a6d, Ms4a7, Msh3, Mta2, Mtmr2, Mxi1, Mybbp1a, Mycbp2, Myo5a, Mzt1, Naaa, Naca, Nap1l1, Nars2, Nbr1, Ncapg2, Ncoa1, Ncoa4, Ncstn, Ndfip1,
Ndrg3, Ndufa5, Ndufb5, Nectin3, Nek1, Nek7, Nfatc3, Nfu1, Nipsnap2, Nkapd1, Nkd2, Nkiras1, Nme7, Nmt2, Nol6, Npc2, Nptn, Nr1d2, Nr3c1, Nsmce2, Nsun3, Ntan1, Nucks1, Nudt15, Nudt21,
Nudt7, Nup188, Nxt2, Oard1, Ociad1, Ola1, Opn3, Optn, Osbpl1a, Osbpl8, Osgin2, Otud1, Oxr1, P2rx7, P2ry12, Paip1, Paip2, Paip2b, Pak2, Pals1, Pard3b, Pbx1, Pbx3, Pbxip1, Pcca,
Pcgf5, Pcmt1, Pcmtd1, Pcmtd2, Pcnp, Pcyox1, Pdcd11, Pdcl, Pdk2, Peg3, Peli2, Pex19, Pex2, Pfas, Pfdn4, Pfpl, Pgrmc1, Pgrmc2, Phf14, Phf3, Phkb, Phospho2, Phyh, Pigc, Pigk,
Pigp, Pigx, Pik3ca, Pik3cb, Pik3cd, Pik3ip1, Pkia, Pla2g12a, Plcl1, Plcl2, Plekha5, Plpbp, Plscr4, Plxdc2, Pmm2, Pmpcb, Pnrc2, Polr1c, Polr2k, Polr2m, Ppan, Ppcs, Ppm1d, Ppme1, Ppp1cc,
Ppp1r21, Ppp2r3a, Ppp2r5a, Ppp2r5c, Ppp3ca, Ppp3cb, Ppp3r1, Ppp4c, Ppp4r3b, Ppt1, Prcp, Prdx3, Primpol, Prkacb, Prkar2b, Prmt2, Prnp, Pros1, Prpf18, Prune1, Psip1, Psmf1, Psmg2, Ptges2, Ptk2,
Ptpn13, Ptpn9, Ptpra, Pum2, Pura, Qki, Qng1, Qtman, Rab11a, Rab22a, Rab29, Rab33b, Rab4a, Rab5b, Rab6a, Rab8b, Rab9, Rabgap1l, Rad21, Rai2, Ralb, Ralbp1, Rap2a, Rb1cc1, Rbbp9,
Rbl1, Rbl2, Rbm18, Rbmx, Rbmxl1, Rcbtb1, Reep3, Reep5, Rest, Rfc1, Rftn2, Rhno1, Rhot1, Rmnd1, Rmnd5a, Rnase4, Rnf11, Rnf13, Rnf130, Rnf14, Rnf141, Rnf144a, Rnf180, Rnf2, Rnf38,
Rnls, Rp2, Rpa2, Rpl22, Rpl30, Rpl7, Rprd2, Rps3a1, Rragb, Rrm2b, Rrp12, Rrp9, Rsf1, Rsph3a, Rsph3b, Rsrc1, Rsu1, Rtel1, Rtn3, Rundc3b, Rwdd2b, Sap30l, Saraf, Sav1, Sbf2,
Scamp1, Scaper, Scarb2, Sccpdh, Scoc, Scp2, Scpep1, Scrn1, Sdcbp, Sdccag8, Sdf2l1, Sdhaf4, Sdhd, Sec11a, Sec22c, Sec62, Sec63, Secisbp2l, Selenop, Senp2, Septin10, Septin7, Serinc1, Serinc3, Sesn1,
Set, Setd7, Setdb2, Sfr1, Sgcb, Sgce, Sgk3, Sgms1, Sgtb, Sh3bgrl, Sh3bgrl2, Sh3d19, Shc1, Shtn1, Sirt1, Ska2, Skap2, Skic3, Skp1, Slain2, Slc12a2, Slc12a6, Slc17a5, Slc25a22, Slc25a24,
Slc25a40, Slc29a3, Slc30a4, Slc30a9, Slc35a5, Slc35d2, Slc39a6, Slc40a1, Slc44a1, Slc46a3, Slc66a3, Slc9a9, Slu7, Smad2, Smad4, Smarca2, Smarcal1, Smarce1, Smim10l1, Smim14, Smim15, Smim19, Smim20, Smim30, Smim7,
Smpdl3a, Sms, Snap29, Snx14, Snx18, Snx2, Snx29, Snx3, Snx4, Snx5, Snx6, Snx7, Socs5, Sos2, Sowahc, Sp4, Spag16, Spast, Spata6, Spin1, Spmip4, Spopfm1, Spopfm2, Spopfm3, Sppl3,
Sptbn1, Srp14, Srp9, St13, Stag2, Stard3nl, Stmn1, Strbp, Stx7, Stx8, Stxbp3, Sucla2, Suclg2, Sumo1, Sumo2, Sumo3, Supt4a, Svbp, Svip, Swap70, Syf2, Tab2, Taf3, Taf9b, Tafa2,
Taok3, Tatdn1, Tbc1d12, Tbc1d2b, Tbc1d4, Tbc1d5, Tbc1d9, Tbrg4, Tcaf1, Tcaim, Tcea1, Tceal8, Tcf12, Tcp11l2, Tdp2, Tdpoz1, Tdpoz2, Tdpoz3, Tdpoz4, Tdpoz5, Tdpoz6, Tdpoz7, Tdpoz8, Tdpoz9, Tdrd3,
Tdrd7, Terf1, Terf2ip, Tgfbr2, Tgoln1, Thoc6, Thoc7, Thrb, Tk2, Tlcd4, Tlk1, Tm7sf3, Tm9sf2, Tmco1, Tmed8, Tmem106b, Tmem123, Tmem135, Tmem140, Tmem14a, Tmem14c, Tmem150c, Tmem184c, Tmem19, Tmem218,
Tmem230, Tmem242, Tmem245, Tmem255a, Tmem35b, Tmem47, Tmem50a, Tmem59, Tmem86a, Tmlhe, Tmod2, Tmpo, Tmt1a, Tmt1a2, Tmt1a3, Tmx4, Tom1l1, Tomm20, Tomm40, Tor1aip1, Tpgs2, Tpk1, Tpp1, Tprg1l, Traf4,
Trak2, Tram1, Trim2, Trim23, Trim37, Trim69, Triqk, Trmt1l, Trmt2b, Tspan6, Ttc3, Ttc33, Twsg1, Txndc15, Txndc16, Ube2e1, Ube2e3, Ube2q2, Ube2v2, Ube4b, Ubl3, Ubtd2, Ubxn2a, Ubxn2b, Uck2,
Ulk2, Umad1, Uprt, Uqcrb, Uri1, Usf3, Usp25, Usp33, Ust, Utrn, Vamp3, Vamp7, Vat1, Vbp1, Vkorc1l1, Vma22, Vps13c, Vps35, Vps35l, Vps41, Vsig10, Vti1b, Vwa8, Wac, Washc2,
Washc3, Washc5, Wasl, Wdfy3, Wdr48, Wdsub1, Wdtc1, Wipf1, Wwp1, Xpa, Xpo7, Yeats4, Yipf4, Yipf6, Ypel1, Ypel2, Ypel5, Ywhaq, Zbed3, Zbtb14, Zbtb38, Zbtb4, Zbtb41, Zc2hc1a, Zcrb1,
Zdhhc2, Zdhhc4, Zeb2, Zfand1, Zfhx4, Zfp1, Zfp106, Zfp189, Zfp277, Zfp422, Zfp438, Zfp598, Zfp637, Zfp664, Zfp704, Zfp9, Zfp90, Zfyve9, Zhx1, Zmynd11, Zyg11b

Transcription factor: Crebl2 (cAMP responsive element binding protein-like 2)
